# Golgi vesicle transport

Organism: Aspergillus nidulans FGSC A4
Source: Gene Ontology annotations
Aspect: biological process
Evidence codes: IBA biological aspect of ancestor; IEA electronic annotation

The directed movement of substances into, out of or within the Golgi apparatus, mediated by vesicles.

Genes annotated directly (1):
- ANIA_03906 (M protein repeat protein): involved in, IBA

Genes annotated directly: involved in, IEA (7):
ANIA_08171, ANIA_01038, ANIA_10826, ANIA_09086, ANIA_08828, ANIA_00706, ANIA_06825

Further genes annotated to more specific terms (101):
- ANIA_06709 (Arf family guanine nucleotide exchange factor SEC7)
- ANIA_08291 (putative AP-3 complex subunit delta)
- ANIA_10404 (UPF0183 domain protein)
- sly1 (syntaxin-binding protein)
- ANIA_01248 (TRAPP trafficking subunit Trs65 domain-containing protein)
- ANIA_06080 (coatomer subunit zeta)
- ANIA_01154 (emp24/gp25L/p24 family protein)
- ANIA_00762 (CCAAT displacement transcription factor COY1)
- ANIA_05641 (putative AP-3 adaptor complex subunit mu)
- ANIA_07462 (Golgi transport complex subunit COG4)
- ANIA_05519 (putative AP-3 adaptor complex subunit sigma)
- ANIA_10878 (transporter YIP1)
- sec31 (protein sec31)
- exo84
- ANIA_04188 (secretory pathway Sec39 family protein)
- ANIA_00650 (uncharacterized protein)
- ANIA_01973 (v-SNARE protein VTI1)
- ANIA_04207 (AP-1 complex subunit gamma)
- ANIA_00112 (Arf family guanine nucleotide exchange factor geaA)
- ANIA_08194 (emp24/gp25L/p24 family protein)
- sec13 (GTPase-activating protein SEC13)
- ANIA_04890 (putative SNARE-dependent exocytosis protein (Sro7))
- ANIA_03692 (rhomboid family protein)
- ANIA_07682 (AP-1 complex subunit sigma)
- ANIA_00243 (SEC14 family lipid-binding protein)
- ANIA_09435 (uncharacterized protein)
- ANIA_01229 (putative vesicle transport v-SNARE protein Gos1)
- ANIA_03821 (uncharacterized protein)
- ANIA_06614 (aminophospholipid-translocating P4-type ATPase NEO1)
- ANIA_05915 (protein retrieval receptor)
- ANIA_06033 (ADP-ribosylation factor GTPase-activating protein)
- ANIA_04416 (SNAP receptor PEP12)
- ANIA_04547 (coatomer subunit gamma)
- ANIA_05926 (Yip1 domain protein)
- ANIA_05972 (coatomer subunit beta')
- ANIA_10724 (putative COPII vesicles protein Yip3)
- ANIA_01845 (protein shrA)
- ANIA_04886 (Golgi transport complex subunit COG3)
- ANIA_01177 (coatomer subunit beta)
- ANIA_08488 (palmitoyltransferase YKT6)
- ANIA_06596 (uncharacterized protein)
- ANIA_07602 (Rab family GTPase rabC)
- sec16 (COPII coat assembly protein SEC16)
- ANIA_10594 (sorting nexin-3)
- ANIA_06533 (protein hypA)
- ANIA_04463 (clathrin heavy chain)
- ANIA_02011 (aminophospholipid-translocating P4-type ATPase DNF3)
- ANIA_05788 (uncharacterized protein)
- ANIA_00165 (AP-3 complex subunit beta)
- ANIA_08795 (AP-1 complex subunit mu)
- ANIA_11127 (uncharacterized protein)
- ANIA_03098 (AAA family ATPase SEC18)
- sec23 (GTPase-activating protein SEC23)
- get3
- ANIA_05127 (SNARE domain- containing protein)
- ANIA_05705 (GOLPH3/VPS74 family protein)
- ANIA_03122 (ChAPs family protein)
- sar1 (Arf family GTPase sarA)
- ANIA_05710 (VHS domain protein)
- ANIA_10186 (putative Golgi matrix protein)
- ANIA_07679 (endoplasmic reticulum-Golgi intermediate compartment family protein)
- ANIA_10313 (Got1 family protein)
- ANIA_04884 (RINT-1 family protein)
- ANIA_06307 (legume-like lectin family protein)
- ANIA_06047 (putative SNARE protein (Ufe1))
- ANIA_05195 (cornichon family protein)
- ANIA_05912 (Arf family GTPase ARL1)
- ANIA_02169 (syntaxin family protein)
- ANIA_04528 (ER lumen protein-retaining receptor)
- ANIA_07302 (putative lectin family integral membrane protein)
- erv25
- ANIA_06493 (Rab GTPase-binding exocyst subunit SEC15)
- ANIA_00665 (protein aneA)
- ANIA_04997 (SEC14 family lipid-binding protein)
- ANIA_11500 (TRAPP subunit TRS20)
- ANIA_01981 (Rab geranylgeranyltransferase BET4)
- ANIA_07741 (AP-2 complex subunit mu)
- ANIA_06112 (aminophospholipid-translocating P4-type ATPase DRS2)
- vps10
- ANIA_00131 (nucleobindin SSP120)
- ANIA_04036 (uncharacterized protein)
- dop1
- ANIA_06531 (protein vps45)
- ANIA_08710 (putative chitin biosynthesis protein (Chs5))
- ANIA_10508 (SNARE domain- containing protein)
- sec24
- ANIA_02222 (GTPase-activating protein GCS1)
- ANIA_11007 (exocyst subunit SEC8)
- ANIA_03080 (Sec23/Sec24 family protein)
- cog6 (Golgi transport complex subunit COG6)
- ANIA_09526 (t-SNARE syntaxin)
- ANIA_03026 (coatomer subunit alpha)
- ANIA_06628 (protein transporter YIF1)
- ANIA_00922 (coatomer subunit delta)
- ANIA_04446 (emp24/gp25L/p24 family protein)
- ANIA_00462 (GTP-Rho binding exocyst subunit SEC3)
- ANIA_06809 (SEC14 family lipid-binding protein)
- ANIA_11226 (uncharacterized protein)
- ANIA_02738 (retrograde cargo receptor ERV46)
- sfh5 (protein sfh5)
- ANIA_00634 (ADP-ribosylation factor family protein)

Identifier: GO:0048193
Parent terms: is a vesicle-mediated transport
Child terms with annotated genes: endoplasmic reticulum to Golgi vesicle-mediated transport (46); retrograde vesicle-mediated transport, Golgi to endoplasmic reticulum (23); intra-Golgi vesicle-mediated transport (22); post-Golgi vesicle-mediated transport (36); early endosome to Golgi transport (3); late endosome to Golgi transport (1); COPI-coated vesicle budding (1); Golgi vesicle budding (2); Golgi vesicle fusion to target membrane (1); vesicle fusion with Golgi apparatus (5)
